Gene list: urine
Species: Homo sapiens
Database: Harmonizome dataset TISSUES Text-mining Tissue Protein Expression Evidence Scores
Description: Waste material that is secreted by the kidney in vertebrates, is rich in end products of protein metabolism together with salts and pigments, and forms a clear amber and usually slightly acid fluid in mammals but is semisolid in birds and reptiles. (BRENDA Tissue and Enzyme Source Ontology, BTO_0001419)
Set type: tissue
Association: protein-tissue associations from automated text-mining of biomedical literature
Measurement: association by text-mining

Genes (1180):
ALB, REN, AVP, B2M, PTH, AQP2, GUSB, ALPL, ALPG, ALPP, LCN2, NPPA, UMOD, BGLAP, CST3, INS, ACE, DCLK3, FBXL20, MGAM, CRP, MMD, CYP2D6, CYP2D7, GGT1,
AMBP, KLK3, ARSH, CYP1A2, CD79A, POMC, MB, HAVCR1, F2, AVPR2, MN1, TF, TMEM200C, TMEM200A, GOT2, PPIG, LYZ, PHGDH, HGD, NMRK2, CYP3A4, LRSAM1, UROS, GOT1, ALAD,
CYP2C19, TARBP2, SOD2, CSN1S1, GSTM1, NAT2, AS3MT, CYP2E1, CP, IL6, CYP2C9, MLX, CALCA, KNG1, NR3C1, GSTT4, GSTT1, IGF1, NPHS1, POLK, TTR, GSTA1, SLC14A2, CAT, GCDH,
GPX1, SCX, SMPD1, GSTA3, GSTA4, GSTA2, GPX5, GPX4, HPR, SPP1, SLC22A8, HP, GSTP1, DNAH8, AQP3, GGT2P, NPHS2, ARSA, KLK1, CYP2A6, PIK3C2A, HAMP, PDXP, SLC35A2, SHBG,
ACP3, UGT1A1, AGXT, COMT, FGF23, SLC6A8, CYP4V2, BCHE, UROD, CES5A, FTH1, LAP3, COL1A2, TMPRSS2, HAND1, LRP2, DECR1, PGF, GCG, GAMT, UGT1A9, CD4, FTL, SPINK1, MME,
PLG, CUBN, EMP1, TGFB1, TRIM37, TNF, CCL2, MGP, AGT, SLC12A1, RNASE2, HSD11B2, B3GAT2, DPYD, PER1, PLOD1, DDX21, GC, FN1, SLC22A6, UGT1A4, IDS, UGT1A3, UGT1A8, HMBS,
TRPV5, EDN1, BCKDHA, UGT1A5, UGT1A7, ELANE, SYCN, F3, PER2, GLB1, KYAT1, UGT1A10, TG, CPOX, FGD1, IGFBP3, IL18, LRRC4C, RNASE3, AQP1, SERPINC1, CYP2B6, HAND2, KL, APRT,
DPP4, ITIH4, WT1, GALNS, FAH, UGT1A6, AKR1B1, SUOX, MMP9, AFP, PPBP, HBA2, SULT2A1, SUMF2, SLC7A9, ABCC2, GNAS, UGT2B7, AOX1, TADA3, UGT2B17, FDX1, GLA, LEP, DPEP1,
NR3C2, CXCL8, MPO, IDUA, HSD11B1, RNASE11, RNASE12, AFG2B, AMY2A, KRT75, CLCNKA, DPYS, ABCC4, L2HGDH, RNASEH2A, TSPO, CBLIF, QDPR, ADM, SST, UPB1, MMUT, CYP1A1, BTD, HEXA,
PTGDS, FMO3, SCGB1A1, SLC3A1, TALDO1, GFER, ARSB, PER3, DNASE1, HBA1, ETFDH, MAOA, ITGA2, CASR, TIMP1, PAH, SLC22A2, MMP2, CD59, GAA, RHCG, PEPD, APOA1, ADSL, AHSG,
C3, PRRC2A, CASK, SLC17A5, EDNRA, CD248, ALDH5A1, IL1B, PTGS2, UPK3A, CABIN1, G6PD, AGA, CYP2C8, ABCB1, APOB, NPPB, AMT, GSR, GSTM2, CFH, GNRH1, KRT20, MLLT1, CYGB,
SARDH, ATP12A, ATP4A, GYPC, TP53, CDKN2A, CPA6, ADA, SLC47A1, SYNPO, IL1RN, ANPEP, MMACHC, LPA, GSS, S100B, COMP, ARSD, RASSF1, HPRT1, CHGA, ATP6V1B1, HMGCL, EPHX1, BIRC5,
THBD, OTC, CCN2, TRH, SERPINA4, SLC25A13, AZGP1, XDH, FGFR3, ICAM1, NOS3, IGFBP1, DCD, ARSL, SLC14A1, NAGA, EPO, ASL, MTHFR, DDC, GML, NAGLU, CRH, CYLD, B4GALNT2,
AQP4, SRCIN1, GATM, FGF2, TES, PLAU, GUCY2C, UGT2B10, DLL1, LGALS1, NPR1, ACE2, SLC5A4, CLCN5, LCN1, ADRA1D, IL2RA, ERBB2, TRIM32, PRL, EDA, MMAA, MATK, CYCS, RBP4,
AQP7, APOE, MAOB, RRBP1, MPIG6B, KEL, ACHE, TPO, AMD1, HPD, LTF, ABCC3, HPX, KAT8, AGXT2, FLNA, PIGA, HLA-DMA, TKT, TOX, IL2, ABCG2, HSD17B6, SLC12A3, GAST,
PLAT, PIDD1, PAOX, ABHD14A, SERPINE1, ALDH7A1, PRTN3, ESR1, CD2AP, GK, ADORA1, ATP6V0A4, SMUG1, PNP, OGG1, SLC2A9, HEXD, ASPA, CA2, KHDRBS3, UPK2, TSKU, ACADS, OPRM1, COG2,
PTHLH, ACO2, CHRFAM7A, TRPM6, ARHGEF1, GPANK1, KLKB1, HK1, HSF4, LGALS7, GLS2, SLCO1B1, FECH, NOCT, PCNA, NID2, NPEPPS, GALT, SGSH, CLDN16, ADRA1A, AQP11, SERPINA6, C12orf57, OSGEP,
RDH11, ALLC, MCCC1, DBH, CYP11B2, TNFRSF11B, SORD, ACAD8, AQP6, PDE5A, TBXAS1, DAO, CTSC, KCNJ1, SPAG9, PYROXD2, TRPV6, PPARG, CLTB, GRHPR, LRG1, DHFR, ATP7B, VWF, SOCS3,
SERPINA1, HADHA, NPPC, ZNF154, HBEGF, LARS1, CABS1, AMACR, HAS1, FOS, CSH2, PGA3, PGA4, TDG, LDHA, MCRIP2, CSH1, MLH1, SDHB, EPGN, TAP1, CXCL10, CPB1, PRSS8, HLA-DOB,
VEGFA, TAC1, EXTL3, PON1, UGT2B15, TIMP2, ENO2, LCT, MASP2, PRSS21, PTGS1, HBB, MRPS7, SELENOS, GSTO1, SLC5A11, UGT2B11, SERPINA2, STK10, HYAL1, ALPI, IFNA2, PDS5B, PNLIP, ECI1,
SYDE1, CASD1, DPAGT1, ANXA3, GLS, SERPINA7, KMT2A, PTS, SERPINA5, PPT1, WNK4, CDH1, IGLV2-14, CLCNKB, GNS, PC, SERPINB6, UGT2B4, PRNP, SLC26A4, CDH3, HFE, HPSE, SDHD, HOGA1,
H1-10, MPV17, DNASE2, MVK, CBS, APEH, FBP1, SLC6A1, ARMC9, HLA-G, EGFR, INTS13, CALB1, RNF112, CLEC3B, SELENBP1, OLA1, SULT1A1, MIF, HPGDS, TBX3, HMOX1, CTSB, VDR, A1BG,
F9, UST, UPK1A, GH1, ASS1, TERT, SERPINF2, RNF31, CR1, DYRK1A, TCN2, PNMA1, SLC22A10, DHRS9, TNFRSF1B, ACMSD, GGT7, SOCS2, IGHV1-2, SLC35A4, CELA1, NAT1, IDH2, SAA1, TFRC,
AGTR1, GPX3, TRIAP1, HLCS, PLS1, IL1A, PCBD1, DAPK1, VIM, ORM1, RAPGEF1, EPX, DMRTA1, EGOT, SPC25, APOL1, D2HGDH, GM2A, RNASE1, ALAS1, EDNRB, IVD, INMT, C1QTNF12, RIBC2,
HEXB, CD68, NGF, CFD, CELA3B, CD44, PKM, HRAS, AR, HTR3A, SERAC1, SH3BP5, APOA2, UTS2, PRSS1, NHS, ZNF135, SLC25A20, SLC22A12, SLC13A3, ZNF347, LDHAL6B, SLC5A5, CST6, HRH2,
SLURP1, PREP, MANBA, ATP7A, HBD, IFITM2, SCNN1B, HADH, TNNT2, PROS1, CTSD, IFNA1, IL10, CENPV, FUCA1, UBAP1, IMMT, NPY1R, PBK, PPOX, MAEA, NTN1, TREH, GGT6, ALDH2,
CBL, CRAT, LDHAL6A, CASP3, DMGDH, APOH, OR10Z1, BBS9, GGTLC1, CFB, GNMT, GANAB, BSND, SCN2A, UPK1B, NOS2, ODC1, GHRL, PPP4C, EPHX2, SUCLG1, CA9, DCT, TCN1, NCAM1,
PTMS, CLU, FOLH1, GGT5, SLC25A19, PPARA, LBR, OPLAH, HMGCR, SLC9A3, F8, ACADSB, SLC47A2, PLA2G1B, ST8SIA2, PIK3CG, PNMT, NPS, LDHC, TBP, GSTZ1, AASS, CSTB, NME1-NME2, SRY,
CTSK, CCK, ADAM12, NOX4, NCAPG, MT1A, DLGAP5, CNDP1, IFNB1, CYP17A1, ACADM, GANC, GYPA, NF1, CDIPT, ANG, MOCS2, IGLV3-9, CDA, TTPA, RET, HAL, BMP2K, CNTN2, SPAM1,
UCN2, ARMC10, TYR, RPL7A, SLC22A1, MAP9, GAPDH, GH2, ACOT7, CYP27A1, PF4, IGFBP2, LSS, HLA-C, LIG3, VCAM1, LDHB, SPTA1, GCH1, PTPRO, IL36A, CA3, FBN2, CXCL9, ACTN4,
PUDP, DPH3, SERPINB3, LCK, SCNN1A, HSD17B10, ETHE1, MUC5B, APOD, F7, SLC16A12, TAT, IGFBP7, CTSA, NT5E, HSP90AA1, AKR1D1, CHRM3, SYNJ2BP, ACADVL, MCM5, CYP4F2, CYS1, WDFY2, ELL,
CA10, DNAJC16, RAB3D, TYMP, MXD4, SLC3A2, MDH1, KLHL17, SLC26A6, ANO7L1, TOB1, RIBC1, CAMP, PPP3R1, HPGD, GNLY, NQO1, ABHD14B, NDUFS7, LNPEP, NFAT5, HSD3B1, RPS19, SYN3, FLT1,
DCPS, AHR, CYP1B1, WASF3, ZAN, SLC34A3, C1RL, DAXX, MMP1, IL4I1, LOX, FGF1, SHC4, HAT1, OR4F29, GNPTAB, NME2, ACKR5, KIRREL1, MDH2, EDN3, CPB2, RAB6B, FTSJ1, SELP,
PPARGC1B, SLC4A1, PCCB, SULT1A4, CD19, ADCY2, PRDX5, MIR21, SLITRK1, ETFB, REG1A, TOP1, KLK2, APOC3, GSN, COL18A1, GBA1, MIR146A, SEC23B, SLC22A7, GP5, GLUL, TIMP3, THOP1, APMAP,
SNHG12, LPO, ENPEP, CFAP74, SLC75A1, NPTX2, EN2, APP, SLC13A1, CSF2, TNFRSF1A, APOM, SLC6A20, SPSB1, LACTB, ATP6AP2, FDPS, CYP21A2, ANXA7, ACTG1, ACAA1, POLL, MMEL1, SLC7A5P2, SLCO2B1,
DEFB1, SIRPA, LAIR2, SLC6A2, AFM, PDPN, SDF4, CORT, SH3PXD2B, PTGES, ERVW-1, AKT1, SPG7, PGC, AOC3, MEGF6, AP1AR, NARS1, HSD17B4, RER1, LTA, GP2, CCDC85B, ANXA5, MGAT4B,
STS, SIX4, GPI, MGAT4C, BRD2, HPN, TDO2, KRT7, KRT19, DACH1, CYBA, DHRS2, ACTB, PNPO, IFI30, DPT, HAO2, ZNF512, MMP12, SLC26A3, SLC7A7, GAN, CNOT2, PRF1, SLC22A11,
CAND2, ENGASE, SLC27A5, RETN, TH, TGM4, OR2B2, AMY1C, AMY1B, HAO1, AQP12A, OR6B2, PTPRU, TOR2A, AMY1A, COL4A4, MLYCD, TERF2, THPO, NAAA, SLC6A19, HSD3B7, SRPX2, ACAT1, ACOT11,
TLR4, LAMTOR3, MIXL1, ADH5, PDHX, LPL, SLCO4C1, ATP6V0A2, P4HTM, SERPINH1, HBE1, TNNI3, MSLN, FIBIN, OPRD1, MTR, LMBRD1, MMP3, NPY, AVPR1A, CTSS, NDUFS4, MCM8, MGAT4A, PTGIR,
NHLH2, FUT2, IGLV1-50, THEM5, CD38, GSPT1, WNK3, HEMK2, MAP6, KCNK2, GZMB, WFDC2, KRT18, ALDH6A1, IRX2-DT, CA1, SIX2, AQP5, AURKC, NGDN, ACSF3, NAGS, ANOS1, OAS3, RB1,
REG1B, LCMT2, CPN1, HSPD1, GUCA2B, CKAP4, OR10A4, SCAND1, EIF6, SCOC, GHR, OR7D4, KLHL21, MASTL, ACR, EFS, PRB3, KLHL27, LATS1, FAIM2, KYNU, CD55, MSMB, NOS1, DYNLRB1,
ATP1A1, ADAMTS2, SLC13A2, SECTM1, CTRL, MTOR, ZCCHC7, NMT1, NOL3, USP4, INA, ALOX5, NT5C, MOCS1, BCKDHB, PIPOX, AUH, GLYAT, G6PC1, ETFA, CFTR, TXN, H6PD, SP6, CD320,
HLA-DQA1, RHAG, CA4, CFP, WNK1, ADCY6, HLA-A, TRPV1, FH, NMS, CRYZ, CR2, NDUFS3, REL, IYD, GPT, IDH1, CXCR4, RIOX2, TXNL4B, BAX, TRPV4, KCNAB2, AQP8, CLPS,
TFR2, FOLR1, ALYREF, ZDHHC23, PNMA2, COL4A5, NBPF9, THY1, TWIST1, NBPF15, XRCC1, OAT, CAV1, FABP3, OGDH, ETV3, FXYD2, IL18BP, PKD1, S100A7, CYP20A1, CYP27B1, CYP11B1, HJV, AGAP3,
KAT7, CD40LG, PPP6R2, RFK, F5, PYGB, TPH1, CA8, KAT14, PYGL, SLCO1B3, BMP7, STX2, CTH, CKM, TCHH, NLRP11, PNOC, INSR, PYGM, NDUFB8, PTPRE, GHRH, NEUROD1, F12,
POLR1E, NKX6-2, ZFTRAF1, KRAS, ECHS1, SERPINB2, ABCB4, NPR3, EGF, MIR211, CATSPER1, IGLL5, IFT122, SUCLA2, ELAVL3, TYMS, BCR, RUNX1T1, ARHGEF12, PAPPA, ANXA2, ABCC6, APCS, NPB, ETNK1,
RHBG, SLC28A2, FYRD1, SACS, IL4, SLC6A7, EN1, MRC1, CNNM2, MAT1A, ASB17, POR, IGHMBP2, CORO2A, C18orf54, GRHL1, GET4, NIN, ASPM, CDV3, SERPINB1, SMAD2, SLC25A16, GOLM1, NBPF10,
CA6, DCAF13, NR0B1, SUMF1, NR1H4
